anaplastic thyroid cancer cell line
Homo sapiens, Harmonizome dataset TISSUES Text-mining Tissue Protein Expression Evidence Scores

Cells to a more primitive or undifferentiated form of thyroid cancer. (BRENDA Tissue and Enzyme Source Ontology, BTO_0003209)

Set type: tissue
Association: protein-tissue associations from automated text-mining of biomedical literature
Measurement: association by text-mining

Genes (267):
TRAF3IP2, RFC2, IL17A, ACTR3B, TRAF6, TPCN1, TMEM184C, CHST14, IL17RA, IL17RC, PRPF6, TRAF5, IL17RB, IKBKE, ADAT2, PAX8, CDC40, TMA7, SLC5A5, PGK1, PCF11, PRKN, NAA25, RPL41, DDX46,
PRPF18, DUOXA2, RPL31, TUB, USP25, IL17C, TAF10, ACTR1A, RAB1A, RBFOX1, EXOSC5, TCP11, PABPC1, NKAP, RPL30, YEATS4, PLS1, TNFSF13B, HSP90AA1, TRAF3, SLC26A4, CXCL1, RBM23, GUSB, IL17RE,
GAPDH, IL17RD, IL25, RPL10, EEF1B2, CBS, EEF2, EIF4A3, DACT2, UBE2G1, TPM1, PDCL3, FGF12, EXOSC8, ADGRE5, RPL3, CD248, ARF4, PRPF3, GPD1, TSHR, PRPF19, UBE2G2, IL17F, NKX2-1,
AKT1, EIF5, TIPARP, ERCC3, UBP1, ARF1, CD40, TG, MADCAM1, EXOC3, OXR1, KAT7, RXRG, KRT84, MIR25, SUMF2, RPL29, NBN, RET, CDC7, RIMS1, TP53, PTCH1, CCND1, EEF1A1P6,
CD40LG, TRAF4, DEFB4A, PCCA, RAC3, RAC1, TPI1, MIR19A, DUSP5, SCRT1, UBE2N, CARD9, CEBPD, TPM3, MAPK9, SCGB2A2, PPIA, TNFRSF1A, EEF1A1, UBE2D2, CASP3, TLR10, YY1, CAPN1, HNF1B,
LGALS3, CSRP3, SNORA29, GSK3B, NFKBIZ, VCAM1, FFAR4, CD4, CNR2, RPL13A, TNF, TNFSF10, DVL2, UGT2B17, PIGF, TMSB10, MAGEA4, S100A4, SNED1, PTPRJ, SRF, SDHA, MLC1, CDC42, CDH1,
TXNL1, IGBP1, OR10A4, EPS15, STAT3, PIK3CA, GHSR, FLOT1, SLCO4A1, PROC, PGAM2, FANCD2, SNAI1, IRAK4, RECK, HSPB1, FBXW7, MAGEA1, DUSP6, CD44, VIM, PGAM1, RAD50, CUL1, CGB7,
BPGM, AGER, BCL3, CYP24A1, RPSA, CGB5, MMP2, S1PR3, CGB3, CGB8, RORC, PLAU, AIFM1, CD276, OGT, FAT1, KLF4, SOX2, NANOG, MAGEA3, FOXP3, ABCG2, TIMP3, XIAP, IL1A,
CCR4, S1PR2, EIF4EBP1, EGFR, THRB, VEGFA, MIR17, PLD2, PTEN, IGFBP6, CCNA2, CCNB1, MMP14, RPS6KB1, KAT2B, AXIN1, HK2, THY1, IL6, TXNRD2, HNF4A, MTOR, CASP2, ESR2, S1PR1,
HDAC9, TIMP2, GPER1, MMP9, CDC25C, CCND3, ACTB, GFI1, FDFT1, ZEB1, MAPKAPK2, LCN2, IL2RA, P2RY2, CASP8, ACTG1, TBK1, IL1B, CASP9, RPS27A, SKAP2, SKP1, CDKN1A, CDK6, HSPG2,
MMP1, PHF1, HMGA2, DNTT, CYP20A1, FADD, NRAS, CXCL10, MCM7, PLCG1, WAS, SLC35A2, ITGA4, PARP1, GOLPH3, LPO, CD99
